GO term: metal cation:monoatomic cation antiporter activity
Species: Homo sapiens
Database: Gene Ontology annotations
Description: Enables the transfer of a solute or solutes from one side of a membrane to the other according to the reaction: solute(out) + Na+(in) = solute(in) + Na+(out).
Identifier: GO:0140828
Parent terms: is a antiporter activity; is a metal ion transmembrane transporter activity
Child terms with annotated genes: calcium:monoatomic cation antiporter activity (14); solute:potassium antiporter activity (21); metal cation:proton antiporter activity (27); magnesium:sodium antiporter activity (2); sodium,bicarbonate:chloride antiporter activity (3)
Aspect: molecular function
Evidence codes: IEA electronic annotation

Genes annotated directly (2):
- SLC30A1 (solute carrier family 30 member 1): enables, IEA
- SLC30A10 (solute carrier family 30 member 10): enables, IEA

Further genes annotated to more specific terms (41):
- CHP1 (calcineurin like EF-hand protein 1)
- GHITM (growth hormone inducible transmembrane protein)
- LETM1 (leucine zipper and EF-hand containing transmembrane protein 1)
- SLC11A1 (solute carrier family 11 member 1)
- SLC17A6 (solute carrier family 17 member 6)
- SLC17A7 (solute carrier family 17 member 7)
- SLC24A1 (solute carrier family 24 member 1)
- SLC24A2 (solute carrier family 24 member 2)
- SLC24A3 (solute carrier family 24 member 3)
- SLC24A4 (solute carrier family 24 member 4)
- SLC24A5 (solute carrier family 24 member 5)
- SLC30A2 (solute carrier family 30 member 2)
- SLC30A5 (solute carrier family 30 member 5)
- SLC30A8 (solute carrier family 30 member 8)
- SLC30A9 (solute carrier family 30 member 9)
- SLC38A3 (solute carrier family 38 member 3)
- SLC38A5 (solute carrier family 38 member 5)
- SLC41A1 (solute carrier family 41 member 1)
- SLC41A3 (solute carrier family 41 member 3)
- SLC4A10 (solute carrier family 4 member 10)
- SLC4A8 (solute carrier family 4 member 8)
- SLC4A9 (solute carrier family 4 member 9)
- SLC8A1 (solute carrier family 8 member A1)
- SLC8A2 (solute carrier family 8 member A2)
- SLC8A3 (solute carrier family 8 member A3)
- SLC8B1 (solute carrier family 8 member B1)
- SLC9A1 (solute carrier family 9 member A1)
- SLC9A2 (solute carrier family 9 member A2)
- SLC9A3 (solute carrier family 9 member A3)
- SLC9A4 (solute carrier family 9 member A4)
- SLC9A5 (solute carrier family 9 member A5)
- SLC9A6 (solute carrier family 9 member A6)
- SLC9A7 (solute carrier family 9 member A7)
- SLC9A8 (solute carrier family 9 member A8)
- SLC9A9 (solute carrier family 9 member A9)
- SLC9B1 (solute carrier family 9 member B1)
- SLC9B2 (solute carrier family 9 member B2)
- SLC9C1 (solute carrier family 9 member C1)
- SLC9C2 (solute carrier family 9 member C2 (putative))
- SLC9D1 (solute carrier family 9 member D1)
- TMEM65 (transmembrane protein 65)
